microRNA set: chr8 134800520 134804945
Species: Homo sapiens
Database: miEAA, miRBase Cluster precursor

microRNAs (2):
- hsa-mir-30b
- hsa-mir-30d
